Gene list: PMC7452853 F11
Species: Homo sapiens
Database: Enrichr library PFOCR Pathways 2023
Study: PMC7452853
Set type: genes read from a pathway figure of a published paper
Resource: https://pfocr.wikipathways.org/

Genes (9):
CAV1, CAVIN1, CCN2, TAFAZZIN, EDA, CD44, LRP5, LRP6, AXIN2
